# hsa-miR-3912-3p

Organism: Homo sapiens
Source: DIANA-TarBase v9

Targets supported by HITS-CLIP (4):
- ACTB (actin beta)
- APLP2 (amyloid beta precursor like protein 2)
- MSL2 (MSL complex subunit 2)
- YWHAG (tyrosine 3-monooxygenase/tryptophan 5-monooxygenase activation protein gamma)
